microRNA set: neuron development (GO:0048666)
Species: Mus musculus
Database: miEAA, GO Annotations indirect mature

microRNAs (150):
mmu-let-7b-5p mmu-miR-106a-5p mmu-miR-106b-5p mmu-miR-1187 mmu-miR-1192 mmu-miR-1195 mmu-miR-1198-5p mmu-miR-124-3p mmu-miR-126a-3p mmu-miR-126a-5p mmu-miR-128-3p mmu-miR-133b-3p mmu-miR-136-5p mmu-miR-141-3p mmu-miR-142a-5p mmu-miR-145a-5p mmu-miR-146a-5p mmu-miR-149-5p mmu-miR-150-5p mmu-miR-15a-5p mmu-miR-16-5p mmu-miR-17-3p mmu-miR-17-5p mmu-miR-181a-5p mmu-miR-181d-5p
mmu-miR-184-3p mmu-miR-18a-5p mmu-miR-1903 mmu-miR-190a-5p mmu-miR-1929-5p mmu-miR-1943-5p mmu-miR-199a-3p mmu-miR-199a-5p mmu-miR-1b-5p mmu-miR-200a-3p mmu-miR-208a-3p mmu-miR-208b-3p mmu-miR-20a-5p mmu-miR-20b-5p mmu-miR-210-3p mmu-miR-2136 mmu-miR-216a-5p mmu-miR-216b-5p mmu-miR-219a-5p mmu-miR-21a-5p mmu-miR-223-3p mmu-miR-23a-3p mmu-miR-23b-3p mmu-miR-24-3p mmu-miR-26a-5p
mmu-miR-27a-3p mmu-miR-27b-3p mmu-miR-297a-5p mmu-miR-297b-3p mmu-miR-297b-5p mmu-miR-297c-5p mmu-miR-29b-3p mmu-miR-301b-3p mmu-miR-3065-5p mmu-miR-3067-5p mmu-miR-3078-5p mmu-miR-3082-5p mmu-miR-3089-5p mmu-miR-30c-5p mmu-miR-30e-5p mmu-miR-31-5p mmu-miR-3103-3p mmu-miR-324-3p mmu-miR-326-3p mmu-miR-327 mmu-miR-329-3p mmu-miR-330-5p mmu-miR-335-3p mmu-miR-340-5p mmu-miR-3470b
mmu-miR-34b-3p mmu-miR-34b-5p mmu-miR-3572-3p mmu-miR-362-3p mmu-miR-362-5p mmu-miR-381-3p mmu-miR-425-5p mmu-miR-450b-5p mmu-miR-451a mmu-miR-452-5p mmu-miR-466a-3p mmu-miR-466a-5p mmu-miR-466b-3p mmu-miR-466c-3p mmu-miR-466d-3p mmu-miR-466d-5p mmu-miR-466e-3p mmu-miR-466e-5p mmu-miR-466f mmu-miR-466f-3p mmu-miR-466h-5p mmu-miR-466i-3p mmu-miR-466i-5p mmu-miR-466j mmu-miR-466k
mmu-miR-466l-5p mmu-miR-466m-3p mmu-miR-466m-5p mmu-miR-466n-3p mmu-miR-466n-5p mmu-miR-466o-3p mmu-miR-466p-3p mmu-miR-466p-5p mmu-miR-466q mmu-miR-467f mmu-miR-467g mmu-miR-495-3p mmu-miR-499-5p mmu-miR-5101 mmu-miR-511-3p mmu-miR-5119 mmu-miR-5125 mmu-miR-539-3p mmu-miR-539-5p mmu-miR-541-5p mmu-miR-590-3p mmu-miR-668-3p mmu-miR-669c-3p mmu-miR-669f-3p mmu-miR-669m-3p
mmu-miR-669m-5p mmu-miR-671-3p mmu-miR-672-5p mmu-miR-686 mmu-miR-692 mmu-miR-6927-3p mmu-miR-6945-3p mmu-miR-6951-5p mmu-miR-696 mmu-miR-7013-3p mmu-miR-7026-5p mmu-miR-7035-3p mmu-miR-7042-3p mmu-miR-706 mmu-miR-713 mmu-miR-7217-5p mmu-miR-7233-3p mmu-miR-741-3p mmu-miR-758-3p mmu-miR-759 mmu-miR-7648-5p mmu-miR-7b-5p mmu-miR-883a-5p mmu-miR-9-5p mmu-miR-93-5p
